h19
Homo sapiens, Harmonizome dataset GeneRIF Biological Term Annotations

Set type: biological term
Association: gene-biological term associations from literature-supported statements describing functions of genes
Measurement: association by literature curation

Genes (34):
- AKT1 (AKT serine/threonine kinase 1)
- CDC25A (cell division cycle 25A)
- CDH1 (cadherin 1)
- CDKN1C (cyclin dependent kinase inhibitor 1C)
- CTCF (CCCTC-binding factor)
- CTCFL (CCCTC-binding factor like)
- EZH2 (enhancer of zeste 2 polycomb repressive complex 2 subunit)
- GRB10 (growth factor receptor bound protein 10)
- GSK3B (glycogen synthase kinase 3 beta)
- H19 (H19 imprinted maternally expressed transcript)
- HDLBP (high density lipoprotein binding protein)
- HMGA2 (high mobility group AT-hook 2)
- HNRNPU (heterogeneous nuclear ribonucleoprotein U)
- HOTAIR (HOX transcript antisense RNA)
- HOTS
- ID2 (inhibitor of DNA binding 2)
- IGF2 (insulin like growth factor 2)
- IGF2BP3 (insulin like growth factor 2 mRNA binding protein 3)
- IGF2R (insulin like growth factor 2 receptor)
- KCNQ1 (potassium voltage-gated channel subfamily Q member 1)
- KCNQ1OT1 (KCNQ1 opposite strand/antisense transcript 1)
- MALAT1 (metastasis associated lung adenocarcinoma transcript 1)
- MEST (mesoderm specific transcript)
- MIR675 (microRNA 675)
- MIRLET7A1 (microRNA let-7a-1)
- MTHFR (methylenetetrahydrofolate reductase)
- NEWENTRY
- NOMO1 (NODAL modulator 1)
- PLAG1 (PLAG1 zinc finger)
- PLAGL1 (PLAG1 like zinc finger 1)
- RUNX1 (RUNX family transcription factor 1)
- RUNX3 (RUNX family transcription factor 3)
- SNRPN (small nuclear ribonucleoprotein polypeptide N)
- SOX9 (SRY-box transcription factor 9)
